Disease: inflammatory poikiloderma with hair abnormalities and acral keratoses
Species: Drosophila melanogaster
Database: Alliance of Genome Resources disease annotations
Description: A skin disease characterized by mottled hyper- and hypopigmentation of the skin, sparse scalp hair and eyelashes, sparse or absent eyebrows, and palmoplantar keratoses that has material basis in homozygous mutation in the LTV1 gene on chromosome 6q24.2.
Identifier: DOID:0070510
Synonyms: IPHAK; LIPHAK; LIPHAK syndrome
Parent terms: is a autosomal recessive disease; is a pigmentation disease; is a palmoplantar keratosis; is a hair disease; is a Skin Abnormalities
Evidence codes: IEA electronic annotation

Associated genes (1):
- LTV1 (LTV1 ribosome biogenesis factor): implicated via orthology, IEA based on LTV1 (Hsa), LTV1 (Sce)
